Organism: Homo sapiens
Source: TargetScan Human 7.2
Method: predicted from conserved seed matches in 3' UTRs; 8mer sites are usually the strongest, then 7mer-m8 and 7mer-A1

Predicted targets whose best site is 7mer-a1 (22):
ADAM9, AKAP13, BAK1, CAMSAP1, CRK, DIP2C, EFHD2, EGFL7, FBXO33, GBP2, GNA13, HERPUD1, IRS1, ITGA6, LRP6, PCDH7, PLK2, SDC2, SLC7A5, SPRED1, TRAF7, TRIM46

Predicted targets whose best site is 7mer-m8 (3):
PEX5, SAMD14, KANK2

Predicted targets whose best site is 8mer (3):
- RGS3 (regulator of G protein signaling 3)
- PLXNB2 (plexin B2)
- PTPN9 (protein tyrosine phosphatase non-receptor type 9)

microRNA family: miR-126-3p.1
